# nucleoplasm

Organism: Xenopus tropicalis
Source: Gene Ontology annotations
Aspect: cellular component
Evidence codes: IBA biological aspect of ancestor; IEA electronic annotation; ISS sequence or structural similarity

That part of the nuclear content other than the chromosomes or the nucleolus.

Genes annotated directly (1):
- fmr1 (fragile X messenger ribonucleoprotein 1): located in, ISS

Genes annotated directly: located in, IEA (159):
cul1 med9 nop53 glis2 trerf1 ak6 phf20l1 pdik1l atad2 LOC116407955 nvl daxx gemin6 LOC100486155 hipk3 mbd1 scnm1 phf20 pum3 LOC116411611 rragc aptx brms1l rbm26 pcgf2
egr3 nup98 rere nsd2 rprd1b sbds polr2k rragd eny2 polr3a srpk3 stk35l polr2a ring1 med26 mau2 bop1 polr1h wt1 kdm6b exosc10 trmt112 cbll1 e4f1 tbl1xr1
ccnl2 fen1 med16 prmt8 LOC100490733 eaf2 bcl11b tlk2 polr2h yeats4 napepld LOC108645245 pym1 kdm2a lef1 stk35 top2a bms1 sall1 med7 cpsf6 terf1 wtap thap1 krt8
top3a LOC733566 lmna suds3 trim33 mdm2 bcl11a snrnp70 rbm15b tcea1 syncrip dag1 dimt1 rmnd5a top2b nxf1 mcm3ap dhx9 rbm17 mtrex mideas rbm7 atad2b imp4 rprd1a
cpsf1 nudt16 rbm11 prpf19 msl1 ccnl1 alkbh2 smu1 hipk2 srsf10 dis3 chek2 rbm19 ddx49 polr3f jarid2 camkk2 med21 morc3 exosc4 rbmx2 ddx21 cirbp aqr phf13
zcchc8 ppp1ca terf2ip rtf1 nsd1 eaf1 tdg wdhd1 mcl1 ogg1 hnrnpr ppp1cc psmb8 tex10 abcf1 recql5 hipk1 mdn1 pcgf5 wdr18 larp7 tab2 jmjd6 prpf6 sf1
kdm5a hnrnpk prmt1 rbm27 ppp2r5c prdm8 parp2 brms1 nr2e1

Genes annotated directly: located in, ISS; IEA (5):
- cops9 (COP9 signalosome subunit 9)
- fyttd1 (forty-two-three domain containing 1)
- pes1 (pescadillo ribosomal biogenesis factor 1)
- trip12 (thyroid hormone receptor interactor 12)
- wdr12 (WD repeat domain 12)

Genes annotated directly: located in, IEA | is active in, IBA (7):
- mier1 (mesoderm induction early response 1, transcriptional regulator)
- mier3 (mesoderm induction early response 1, family member 3)
- hnrnph1 (heterogeneous nuclear ribonucleoprotein H1)
- npm1 (nucleophosmin (nucleolar phosphoprotein B23, numatrin))
- shq1 (SHQ1, H/ACA ribonucleoprotein assembly factor)
- wrn (Werner syndrome, RecQ helicase-like)
- cdkn2aip (CDKN2A interacting protein)

Genes annotated directly: is active in, IBA (141):
akip1, alkbh3, ankle1, ankrd11, ankrd12, arid1a, arid1b, ash1l, b3gnt3, bub3, ccdc106, cenpn, cenpw, cep162, chchd1, cmip, dtx1, dtx2, dtx3, dtx3-like, dtx3l, dtx4, efcab6, emsy, esrp1,
faap100, fam124b, gckr, grap, grap2, grb2, grsf1, hexim1, hnrnpab, hnrnpd, hnrnpdl, hnrnph3, hoxa4, hoxb4, hoxc5, hoxd4, ibtk, inip, lin9, LOC100493516, LOC100495408, LOC100497718, LOC101730425, LOC101731177, LOC101733652,
LOC101734110, LOC105945500, LOC105948302, LOC116407567, LOC116410971, LOC116411532, macrod1, macrod2, maml1, maml3, maz, mbnl1, mbnl2, mbnl3, mgmt, mier2, mindy1, mindy2, mllt11, mst1r, mta1, mta2, myct1, myo16, nasp,
ncoa5, noc2l, nolc1, npm2, npm3, nufip2, palb2, patz1, pcbp3, pias1, pias2, pias3, pias4, pphln1, ppm1g, ppp4r3a, ppp4r3b, psme1, psme2, psme3, rad23b, rbm12, rbm12b, rbm12b.2, rbm48,
rnaseh2b, rps6ka1, rps6ka2, rps6ka3, rps6ka4, rps6ka6, rps6kb1, saal1, sh3rf2, sirt1, sla, sla2, snrnp48, spidr, srek1, srsf11, sugp1, sugp2, taf1d, tardbp, tasor, tasor2, thap11, tmem178.2, tor3a,
trim45, trmt10a, trmt10b, trmt10c, XB5772961, XB5854344, ythdc1, zbtb26, zbtb41, zbtb48, zc3h4, zc3h6, zmiz1, zmiz2, znf318, znf33b

Further genes annotated to more specific terms (294):
polr2i, kmt2c, polr2m, taf13, hcfc2, arih1, znhit1, tut1, mapk7, ell, sumo1, fto, ing3, taf3, alkbh5, tenm1, rcor2, ccnh, khnyn, gatad2a, cwc22, lsg1, srp54, lsm10, sf3a1,
polr2f, ccnt1, ankrd2, gtf2f2, rcor3, mcm2, smndc1, ncoa6, dyrk1a.2, kmt2a, zc3h12b, siral1, maml2, gtf2a2, gtf2h3, ice1, polr2b, elof1, polr2c, casp8ap2, chn2, zc3h14, gtf2e2, skic8, zpr1,
LOC100490513, nelfb, sf3b1, prpf40b, aff4, vrk1, nbn, arl6ip4, sap30, cfdp1, LOC105945150, nelfcd, ddx46, paf1, zmcm3, taf6, gtf2e1, prpf18, hdac2, hdac1, gtf2f1, thoc7, actr6, dyrk1a, ercc3,
tdp2, srsf1, rbbp5, tp53inp1, elob, hnrnpu, dydc1, LOC101730243, wdr5, polr2l, pspc1, hmbox1, tbl1x, rpa1, cdc5l, taf12, tia1, chd4, pola1, LOC100497901, cdk13, ezh2, chd5, rmi1, hdac11,
pten, usp7, polr2g, cxxc1, thoc5, coil, ash2l, prpf40a, taf10, paxip1, gtf2h4, pagr1, mcrs1, taf4, tp53inp2, srsf6, ezh1, aff3, rnf4, setd1b, pqbp1, taf11, rmi2, tbp, supt6h,
mcm4, rbm8a, tenm2, dgkq, ppargc1a, srsf3, LOC100497894, bacc1, cdk9, cdk7, rnps1, aff2, kmt2d, abitram, gtf2a1l, rfwd3, ctr9, LOC100144954, gins2, crnkl1, akap17a, jmjd1c, hdac3, eloc, cdc73,
gatad2b, gtf2h2, ppih, kdm3a, mtor, frg1, n4bp1, uspl1, dpy30, nono, hspb3, polr2d, taf4b, supt5h, u2af2, tgs1, thoc3, aff1, setd5, aebp2, toe1, kmt2e, mcm5, ruvbl1, ep400,
men1, dazap2, ell2, sap30l, srrt, tp53bp1, ylpm1, ssrp1, ocel1.2, sap130, taf5, kdm6a, fam76b, inppl1a, taf7L, tmod4, mllt3, eed, taf8, rnf111, pin1, cdk12, LOC116406627, mllt1, arglu1,
eloa, pnisr, sinhcaf, fbl, sarnp, gtf2h1, sqstm1, polr2j, zc3h12a, chd8, ccnt2, habp4, nelfa, sin3b, phf19, ark2c, sumo3, hdac8, ascc3, taf9b, leo1, taf1, dhx36, smn1, ppp1r8,
hdac7, taf5l, zc3h12c, rpa2, chd3, hcfc1, prpf31, ice2, gemin2, mcm7, sin3a, rbbp7, orc3, gins4, wdr82, prpf4, mcm6.2, mbd2, ncor2, chtop, atoh8, rbbp4, kdm3b, supt4h1, phf12,
gtf2h5, chfr, prim1, supt16h, znf830, gtf2a1, gins1, alyref, ell3, rchy1, gins3, ccnk, srsf5a, casc3, spop, taf2, suz12, nelfe, mnat1, plcb1, msantd1, poldip3, taf6l, gtf2e1.2, snapc2,
rcor1, dmap1, LOC100145162, pnn, setd1a, mbd3, cdc45, eif4a3, pskh1, polr2l.2, psme4, pola2, polr2e, prim2, dkc1, ruvbl2, sirt5, sfpq, kmt2b

Identifier: GO:0005654
Parent terms: is a cellular anatomical structure; part of nuclear lumen
Child terms with annotated genes: histone deacetylase complex (49); nuclear pre-replicative complex (2); transcription elongation factor complex (39); nuclear body (167); DNA replication preinitiation complex (12); histone methyltransferase complex (35); nuclear DNA-directed RNA polymerase complex (59)
